Organism: Rattus norvegicus
Source: Rat Genome Database, Mammalian Phenotype annotations

Genes whose perturbation gives this phenotype (3):
- Brca2 (BRCA2, DNA repair associated): PMID:16964288
- Msh6 (mutS homolog 6): PMID:18417481
- Tp53 (tumor protein p53): PMID:22917926

Further genes annotated to more specific terms (6):
Cited2, Cdkn2b, Rag2, Apc, Cdkn2a, Cdkn1b

Phenotype: increased tumor incidence
greater than the expected number of neoplasms in a specific population in a given time period, usually of a specific type
Identifier: MP:0002020
Synonyms: increased neoplasm incidence; increased tumour incidence; spontaneous tumor
Parent terms: is a abnormal tumor incidence
Child terms with annotated genes: increased incidence of induced tumors (1); increased classified tumor incidence (4); increased organ/body region tumor incidence (3)
